# ribosome binding

Organism: Bos taurus
Source: Gene Ontology annotations
Aspect: molecular function
Evidence codes: IBA biological aspect of ancestor; IEA electronic annotation; ISS sequence or structural similarity

Binding to a ribosome.

Genes annotated directly (16):
- CCDC47 (coiled-coil domain containing 47): enables, ISS; IEA
- DAP (death associated protein): enables, IBA
- DAPL1 (death associated protein like 1): enables, ISS; IBA
- DNAJC2 (DnaJ heat shock protein family (Hsp40) member C2): enables, IEA; IBA
- EEF2 (eukaryotic translation elongation factor 2): enables, IBA; IEA
- EIF2S1 (eukaryotic translation initiation factor 2 subunit alpha): enables, ISS; IBA; IEA
- LOC100298830 (putative GTP-binding protein 6): enables, IBA
- RACK1 (receptor for activated C kinase 1): enables, IEA; ISS; IBA
- SBDS (SBDS ribosome maturation factor): enables, ISS; IEA
- SEC61A1 (SEC61 translocon subunit alpha 1): enables, ISS; IBA
- SEC61A2 (SEC61 translocon subunit alpha 2): enables, IBA; IEA
- SHFL (shiftless antiviral inhibitor of ribosomal frameshifting): enables, ISS; IBA; IEA
- SLFN14 (schlafen family member 14): enables, IBA; IEA
- SRP72 (signal recognition particle 72): contributes to, IBA; IEA
- TMEM147 (transmembrane protein 147): enables, IEA; ISS
- ZNF598 (zinc finger protein 598, E3 ubiquitin ligase): enables, IBA

Genes annotated directly: enables, IEA (25):
- A0AAA9RYL9
- A0AAF6DM04
- BAG6 (BAG cochaperone 6)
- DHX9 (DExH-box helicase 9)
- EIF2A (eukaryotic translation initiation factor 2A)
- EIF3K (eukaryotic translation initiation factor 3 subunit K)
- EIF5A (eukaryotic translation initiation factor 5A)
- EIF5A2 (eukaryotic translation initiation factor 5A2)
- EIF6 (eukaryotic translation initiation factor 6)
- GEMIN5 (gem nuclear organelle associated protein 5)
- GUF1 (GTP binding elongation factor GUF1)
- HSPA5 (heat shock protein family A (Hsp70) member 5)
- IFRD2 (interferon related developmental regulator 2)
- IGHMBP2 (immunoglobulin mu DNA binding protein 2)
- LETM1 (leucine zipper and EF-hand containing transmembrane protein 1)
- LETM2 (leucine zipper and EF-hand containing transmembrane protein 2)
- LETMD1 (LETM1 domain containing 1)
- LOC515570 (BOS complex subunit NOMO1)
- MAP3K20 (mitogen-activated protein kinase kinase kinase 20)
- MTOR (mechanistic target of rapamycin kinase)
- NAA16 (N-alpha-acetyltransferase 16, NatA auxiliary subunit)
- OLA1 (Obg like ATPase 1)
- YTHDF1 (YTH N6-methyladenosine RNA binding protein F1)
- YTHDF3 (YTH N6-methyladenosine RNA binding protein F3)
- ZC3H12A (zinc finger CCCH-type containing 12A)

Genes annotated directly: contributes to, IEA (4):
- NAA10 (N-alpha-acetyltransferase 10, NatA catalytic subunit)
- NAA15 (N-alpha-acetyltransferase 15, NatA auxiliary subunit)
- SRP19 (signal recognition particle 19)
- SRP68 (signal recognition particle 68)

Genes annotated directly: enables, ISS (4):
PELO TMCO1 PYM1 SEC61G

Complexes and other annotated entities (1):
- long non-coding RNA NONBTAT024666.2: enables, IEA

Further genes annotated to more specific terms (30):
- MCTS1 (MCTS1 re-initiation and release factor)
- DENR (density regulated re-initiation and release factor)
- MTRFR (mitochondrial translation release factor in rescue)
- NME1 (non-metastatic cells 1, protein (NM23A) expressed in)
- OXA1L (OXA1L mitochondrial inner membrane protein)
- G3BP1 (G3BP stress granule assembly factor 1)
- MRRF (mitochondrial ribosome recycling factor)
- EIF1 (eukaryotic translation initiation factor 1)
- ZNF574 (zinc finger protein 574)
- PTCD3 (pentatricopeptide repeat domain 3)
- NEMF (nuclear export mediator factor)
- C1QBP (complement C1q binding protein)
- NMD3 (NMD3 ribosome export adaptor)
- ERAL1 (Era like 12S mitochondrial rRNA chaperone 1)
- TACO1 (translational activator of cytochrome c oxidase I)
- UNG (uracil DNA glycosylase)
- TMEM223 (transmembrane protein 223)
- LARP1 (La ribonucleoprotein 1, translational regulator)
- LTN1 (listerin E3 ubiquitin protein ligase 1)
- MTIF3 (mitochondrial translational initiation factor 3)
- CPSF6 (cleavage and polyadenylation specific factor 6)
- MALSU1 (mitochondrial assembly of ribosomal large subunit 1)
- NDUFAB1 (NADH:ubiquinone oxidoreductase subunit AB1)
- UQCC5 (ubiquinol-cytochrome c reductase complex assembly factor 5)
- DHX29 (DExH-box helicase 29)
- MTIF2 (mitochondrial translational initiation factor 2)
- USP16 (ubiquitin specific peptidase 16)
- RBFA (ribosome binding factor A)
- METTL17 (methyltransferase like 17)
- MPV17L2 (MPV17 mitochondrial inner membrane protein like 2)

Identifier: GO:0043022
Parent terms: is a ribonucleoprotein complex binding
Child terms with annotated genes: ribosomal large subunit binding (12); ribosomal small subunit binding (14); mitochondrial ribosome binding (10)
